Organism: Homo sapiens
Source: Enrichr library Rare Diseases GeneRIF Gene Lists
Set type: genes associated with a disease
Resource: https://www.ncbi.nlm.nih.gov/gene/about-generif

Genes (32):
- ADRA1A (adrenoceptor alpha 1A)
- HLA-A (major histocompatibility complex, class I, A)
- NFE2L2 (NFE2 like bZIP transcription factor 2)
- POMC (proopiomelanocortin)
- TACR1 (tachykinin receptor 1)
- IL1A (interleukin 1 alpha)
- CALCA (calcitonin related polypeptide alpha)
- MIR939 (microRNA 939)
- IL10 (interleukin 10)
- SERPINA1 (serpin family A member 1)
- SCN9A (sodium voltage-gated channel alpha subunit 9)
- TNFRSF1A (TNF receptor superfamily member 1A)
- TAC1 (tachykinin precursor 1)
- NPY (neuropeptide Y)
- HLA-B (major histocompatibility complex, class I, B)
- ADRB2 (adrenoceptor beta 2)
- HLA-DQB1 (major histocompatibility complex, class II, DQ beta 1)
- PON3 (paraoxonase 3)
- CHRM2 (cholinergic receptor muscarinic 2)
- FCGR3A (Fc gamma receptor IIIa)
- IL2RA (interleukin 2 receptor subunit alpha)
- CD14 (CD14 molecule)
- TNF (tumor necrosis factor)
- IL6 (interleukin 6)
- MIR34A (microRNA 34a)
- HLA-DRB1 (major histocompatibility complex, class II, DR beta 1)
- TGFB1 (transforming growth factor beta 1)
- MME (membrane metalloendopeptidase)
- PON1 (paraoxonase 1)
- PON2 (paraoxonase 2)
- CRHR1 (corticotropin releasing hormone receptor 1)
- ACE (angiotensin I converting enzyme)

Gene set: Complex regional pain syndrome
